Botrytis cinerea BcDW1: curated Gene Ontology annotations
Source: UniProt-GOA
Evidence codes: EXP inferred from experiment

cytoplasm (cellular component, GO:0005737)
- atg7 (Ubiquitin-like modifier-activating enzyme atg7): located in, EXP PMID:29417220
- atg3 (Autophagy-related protein 3): located in, EXP PMID:29417220

phagophore assembly site (cellular component, GO:0000407)
- atg7: located in, EXP PMID:29417220
